# Gm2a

Organism: Mus musculus
Source: miEAA, miRTarBase mature

microRNAs (5):
mmu-miR-340-5p, mmu-miR-124-3p, mmu-miR-451a, mmu-miR-9-5p, mmu-miR-546
